PE(20:3(8Z,11Z,14Z)/20:3(8Z,11Z,14Z))
Homo sapiens, Harmonizome dataset HMDB Metabolites of Enzymes

Link: http://www.hmdb.ca/metabolites/HMDB09365
Set type: metabolite
Association: protein-metabolite associations by manual literature curation
Measurement: association by literature curation

Genes (42):
- ABHD4 (abhydrolase domain containing 4, N-acyl phospholipase B)
- ATP10A (ATPase phospholipid transporting 10A (putative))
- ATP10B (ATPase phospholipid transporting 10B (putative))
- ATP10D (ATPase phospholipid transporting 10D (putative))
- ATP11A (ATPase phospholipid transporting 11A)
- ATP11B (ATPase phospholipid transporting 11B (putative))
- ATP11C (ATPase phospholipid transporting 11C (ATP11C blood group))
- ATP8A1 (ATPase phospholipid transporting 8A1)
- ATP8A2 (ATPase phospholipid transporting 8A2)
- ATP8B1 (ATPase phospholipid transporting 8B1)
- ATP8B2 (ATPase phospholipid transporting 8B2)
- ATP8B3 (ATPase phospholipid transporting 8B3)
- ATP8B4 (ATPase phospholipid transporting 8B4 (putative))
- ATP9A (ATPase phospholipid transporting 9A)
- CEPT1 (choline/ethanolamine phosphotransferase 1)
- NAPEPLD (N-acyl phosphatidylethanolamine phospholipase D)
- PEBP1 (phosphatidylethanolamine binding protein 1)
- PEBP4 (phosphatidylethanolamine binding protein 4)
- PEMT (phosphatidylethanolamine N-methyltransferase)
- PISD (phosphatidylserine decarboxylase)
- PLA2G10 (phospholipase A2 group X)
- PLA2G12B (phospholipase A2 group XIIB)
- PLA2G1B (phospholipase A2 group IB)
- PLA2G2D (phospholipase A2 group IID)
- PLA2G2E (phospholipase A2 group IIE)
- PLA2G2F (phospholipase A2 group IIF)
- PLA2G3 (phospholipase A2 group III)
- PLA2G4A (phospholipase A2 group IVA)
- PLA2G4B (phospholipase A2 group IVB)
- PLA2G5 (phospholipase A2 group V)
- PLA2G6 (phospholipase A2 group VI)
- PLD1 (phospholipase D1)
- PLD2 (phospholipase D2)
- PLD3 (phospholipase D family member 3)
- PLD4 (phospholipase D family member 4)
- PLSCR1 (phospholipid scramblase 1)
- PLSCR2 (phospholipid scramblase 2)
- PLSCR3 (phospholipid scramblase 3)
- PLSCR4 (phospholipid scramblase 4)
- PLSCR5 (phospholipid scramblase family member 5)
- PLTP (phospholipid transfer protein)
- SELENOI (selenoprotein I)
